Disease: hematopoietic system disease
Species: Drosophila melanogaster
Database: Alliance of Genome Resources disease annotations
Description: A disease of anatomical entity that has material basis in hematopoietic cells.
Identifier: DOID:74
Synonyms: Blood Disease; blood diseases; blood disorder; blood dyscrasia; disease of haematopoietic system; disease of hematopoietic system
Parent terms: is a disease of anatomical entity; is a Hemic and Lymphatic Diseases
Child terms with annotated genes: Kabuki syndrome (3); pancytopenia (3); blood coagulation disease (228); anemia (187); Rh isoimmunization (1); blood group incompatibility (1); bone marrow disease (276); blood protein disease (125); polycythemia (24); Hematologic Neoplasms (379); acanthocytosis (1); leukocyte disease (183)
Further genes annotated only to more specific terms: 637
Evidence codes: IEA electronic annotation

Associated genes (25):
- CG3566 (uncharacterized protein): implicated via orthology, IEA based on cytb-5.1 (Cel)
- alpha4GT1 (alpha1,4-galactosyltransferase 1): implicated via orthology, IEA based on A4GALT (Hsa)
- CG30037 (uncharacterized protein): implicated via orthology, IEA based on B3GALNT1 (Hsa)
- Cyp304a1 (Cytochrome P450 304a1): implicated via orthology, IEA based on CYP2C19 (Hsa)
- GstT3 (Glutathione S transferase T3): implicated via orthology, IEA based on GSTT1 (Hsa)
- Muc11A (Mucin 11A): marker via orthology, IEA based on MUC1 (Hsa)
- GalT1 (beta1,3-galactosyltransferase 1): implicated via orthology, IEA based on B3GALNT1 (Hsa)
- CG30036 (uncharacterized protein): implicated via orthology, IEA based on B3GALNT1 (Hsa)
- Ugt35C1 (UDP-glycosyltransferase family 35 member C1): implicated via orthology, IEA based on UGT1A1 (Hsa)
- Cyp18a1 (Cytochrome P450 18a1): implicated via orthology, IEA based on CYP2C19 (Hsa)
- aop (anterior open): implicated via orthology, IEA based on ETV6 (Hsa)
- GstT1 (Glutathione S transferase T1): implicated via orthology, IEA based on GSTT1 (Hsa)
- CG7560 (uncharacterized protein): implicated via orthology, IEA based on MTHFR (Hsa)
- PyK (Pyruvate kinase): implicated via orthology, IEA based on PKLR (Hsa)
- Cyp303a1 (Cytochrome P450 303a1): implicated via orthology, IEA based on CYP2C19 (Hsa)
- Hr96 (Hormone receptor-like in 96): implicated via orthology, IEA based on vdra (Dre)
- Ugt302K1 (UDP-glycosyltransferase family 302 member K1): implicated via orthology, IEA based on UGT1A1 (Hsa)
- GstT2 (Glutathione S transferase T2): implicated via orthology, IEA based on GSTT1 (Hsa)
- Cyp305a1 (Cytochrome P450 305a1): implicated via orthology, IEA based on CYP2C19 (Hsa)
- alpha4GT2 (alpha1,4-galactosyltransferase 2): implicated via orthology, IEA based on A4GALT (Hsa)
- GstT4 (Glutathione S transferase T4): implicated via orthology, IEA based on GSTT1 (Hsa)
- Ugt49B2 (UDP-glycosyltransferase family 49 member B2): implicated via orthology, IEA based on UGT1A1 (Hsa)
- Muc12Ea (Mucin 12Ea): marker via orthology, IEA based on MUC1 (Hsa)
- Cyt-b5 (Cytochrome b5): implicated via orthology, IEA based on cytb-5.1 (Cel)
- Spn28Dc (Serpin 28Dc): implicated via orthology, IEA based on Serpine1 (Rno)
